Organism: Xenopus tropicalis
Source: Alliance of Genome Resources disease annotations
Further genes annotated only to more specific terms: 1059
Evidence codes: IEA electronic annotation

Associated genes (41):
- lig1 (ligase I, DNA, ATP-dependent): implicated via orthology, IEA based on LIG1 (Hsa)
- LOC100485358 (toll-like receptor 2): implicated via orthology, IEA based on Tl (Dme)
- irak1 (interleukin 1 receptor associated kinase 1): implicated via orthology, IEA based on IRAK1 (Hsa)
- LOC100487973 (toll-like receptor 2): implicated via orthology, IEA based on Tl (Dme)
- myd88 (myeloid differentiation primary response 88): implicated via orthology, IEA based on MYD88 (Hsa)
- stk4 (serine/threonine kinase 4): implicated via orthology, IEA based on STK4 (Hsa)
- XB5939688 (Ig kappa chain C region, A allele): implicated via orthology, IEA based on IGKC (Hsa)
- dpp9 (dipeptidyl-peptidase 9): implicated via orthology, IEA based on DPP9 (Hsa)
- tlr6 (toll like receptor 6): implicated via orthology, IEA based on Tl (Dme)
- clec4ml (C-type lectin domain family 4 member M like): implicated via orthology, IEA based on CD209 (Hsa)
- il27ra (interleukin 27 receptor subunit alpha): implicated via orthology, IEA based on IL27RA (Hsa)
- casp8 (caspase 8): implicated via orthology, IEA based on CASP8 (Hsa)
- card9 (caspase recruitment domain family member 9): implicated via orthology, IEA based on CARD9 (Hsa)
- tlr22 (toll-like receptor 22): implicated via orthology, IEA based on Tl (Dme)
- prim1 (DNA primase subunit 1): implicated via orthology, IEA based on PRIM1 (Hsa)
- LOC100485927 (toll-like receptor 2 type-2): implicated via orthology, IEA based on Tl (Dme)
- magt1 (magnesium transporter 1): implicated via orthology, IEA based on Magt1 (Mmu)
- rpsa (ribosomal protein SA): implicated via orthology, IEA based on RPSA (Hsa)
- tlr3 (toll like receptor 3): implicated via orthology, IEA based on TLR3 (Hsa)
- XB5889249 (provisional ortholog of toll like receptor 1): implicated via orthology, IEA based on Tl (Dme)
- pole (polymerase (DNA directed), epsilon, catalytic subunit): implicated via orthology, IEA based on POLE (Hsa)
- tlr1 (toll-like receptor 1): implicated via orthology, IEA based on Tl (Dme)
- tlr13 (toll-like receptor 13): implicated via orthology, IEA based on Tl (Dme)
- tpp2 (tripeptidyl peptidase 2): implicated via orthology, IEA based on TPP2 (Hsa)
- il2rg (interleukin 2 receptor subunit gamma): implicated via orthology, IEA based on Il2rg (Rno)
- LOC116406628 (toll-like receptor 6): implicated via orthology, IEA based on Tl (Dme)
- dock11 (dedicator of cytokinesis 11): implicated via orthology, IEA based on DOCK11 (Hsa)
- irak4 (interleukin 1 receptor associated kinase 4): implicated via orthology, IEA based on IRAK4 (Hsa)
- tlr14.3 (toll-like receptor14 isotype 3): implicated via orthology, IEA based on Tl (Dme)
- rag1 (recombination activating gene 1): implicated via orthology, IEA based on Rag1 (Rno)
- lamtor2 (late endosomal/lysosomal adaptor, MAPK and MTOR activator 2): implicated via orthology, IEA based on LAMTOR2 (Hsa)
- jak3 (Janus kinase 3 (a protein tyrosine kinase, leukocyte)): implicated via orthology, IEA based on JAK3 (Hsa)
- LOC116408206 (uncharacterized LOC116408206): implicated via orthology, IEA based on PTCRA (Hsa)
- foxn1 (forkhead box N1): implicated via orthology, IEA based on FOXN1 (Hsa)
- fcho1 (FFCH and mu domain containing endocytic adaptor 1): implicated via orthology, IEA based on FCHO1 (Hsa)
- tlr14.2 (toll-like receptor14 isotype 2): implicated via orthology, IEA based on Tl (Dme)
- tlr21 (toll-like receptor 21): implicated via orthology, IEA based on Tl (Dme)
- tlr2 (toll like receptor 2): implicated via orthology, IEA based on Tl (Dme)
- jak1 (Janus kinase 1 (a protein tyrosine kinase)): implicated via orthology, IEA based on JAK1 (Hsa)
- dsg1 (desmoglein 1): implicated via orthology, IEA based on DSG1 (Hsa)
- tet2 (tet methylcytosine dioxygenase 2): implicated via orthology, IEA based on TET2 (Hsa)

Disease: primary immunodeficiency disease
An immune system disease that results when one or more essential parts of the immune system is missing or not working properly at birth due to a genetic mutation.
Identifier: DOID:612
Synonyms: antibody deficiency syndrome; antibody deficiency syndromes; hypoimmunity; immune deficiency disorder; immunodeficiency syndrome; immunological deficiency syndrome
Parent terms: is a syndrome; is a immune system disease
Child terms with annotated genes: autoinflammatory disease (110); immunodeficiency 113 (1); Schimke immuno-osseous dysplasia (1); lymphoproliferative syndrome (495); Griscelli syndrome (5); immunodeficiency 80 (1); immunodeficiency 81 (1); immunodeficiency 82 (1); immunodeficiency 84 (1); immunodeficiency 85 (1); immunodeficiency 88 (1); immunodeficiency 90 (1); immunodeficiency 91 (1); immunodeficiency 92 (1); immunodeficiency 93 (1); immunodeficiency 95 (1); immunodeficiency 96 (1); immunodeficiency 101 (1); immunodeficiency 106 (1); immunodeficiency 107 (1); immunodeficiency 108 (1); immunodeficiency 109 (1); immunodeficiency 114 (1); immunodeficiency 118 (1); immunodeficiency 127 (1); immunodeficiency 133 (1); immunodeficiency 132B (1); immunodeficiency 132A (1); immunodeficiency 131 (1); autoinflammation, antibody deficiency, and immune dysregulation syndrome (1); immunodeficiency, developmental delay, and hypohomocysteinemia (1); sideroblastic anemia with B-cell immunodeficiency, periodic fevers, and developmental delay (1); NK cell deficiency (1); T cell and NK cell immunodeficiency (7); polymyositis (45); ectodermal dysplasia and immune deficiency (2); autoimmune interstitial lung, joint, and kidney disease (1); immunodeficiency-centromeric instability-facial anomalies syndrome (3); Fanconi-like syndrome (2); Riddle syndrome (1); immunodeficiency 42 (1); immunodeficiency 20 (2); immunodeficiency 31B (1); immunodeficiency 31A (1); immunodeficiency 31C (1); immunodeficiency 21 (1); immunodeficiency 29 (1); immunodeficiency 57 (1); combined immunodeficiency (70); dendritic cell deficiency (1); immunodeficiency 39 (1); immunodeficiency 18 (1); immunodeficiency 44 (1); immunodeficiency 65 (1); immunodeficiency 43 (1); immunodeficiency 35 (1); immunodeficiency 45 (1); immunodeficiency 28 (2); immunodeficiency 51 (1); immunodeficiency 66 (1)
